Organism: Drosophila melanogaster
Source: FlyEnrichr library GO Biological Process GeneRIF Predicted zscore
Set type: genes predicted for the term from their co-expression with genes already linked to it

Genes (114):
- pHCl-1 (pH-sensitive chloride channel 1)
- shi (shibire)
- Dop1R2 (Dopamine 1-like receptor 2)
- Alk (Anaplastic lymphoma kinase)
- sNPF (short neuropeptide F precursor)
- Fife (fife)
- Dap160 (Dynamin associated protein 160)
- Ae2 (Anion exchanger 2)
- Nrx-1 (Neurexin 1)
- fred (friend of echinoid)
- Klp64D (Kinesin-like protein at 64D)
- 5-HT1A (5-hydroxytryptamine (serotonin) receptor 1A)
- CASK (CASK)
- Hs3st-A (Heparan sulfate 3-O sulfotransferase-A)
- Gfrl (Glial cell line-derived neurotrophic family receptor-like)
- Lar (Leukocyte-antigen-related-like)
- rg (rugose)
- cmpy (crimpy)
- Dab (Disabled)
- unc-13 (unc-13)
- comt (comatose)
- Shal (Shaker cognate l)
- PlexA (Plexin A)
- Cow (Carrier of Wingless)
- chn (charlatan)
- Pur-alpha (Purine-rich binding protein-alpha)
- Rab3 (Rab3)
- Vha100-1 (Vacuolar H[+] ATPase 100kD subunit 1)
- trio (trio)
- mGluR (metabotropic Glutamate Receptor)
- Syt1 (Synaptotagmin 1)
- EndoB (Endophilin B)
- Mctp (Multiple C2 domain and transmembrane region protein)
- hook (hook)
- Syt4 (Synaptotagmin 4)
- unc79 (uncoordinated 79)
- na (narrow abdomen)
- Ggamma1 (G protein gamma subunit 1)
- Nf1 (Neurofibromin 1)
- unc80 (uncoordinated 80)
- RhoGEF3 (Rho guanine nucleotide exchange factor 3)
- Sh (Shaker)
- Wee1 (Wee1 kinase)
- Cds (CDP-diacylglycerol synthase)
- lap (like-AP180)
- Appl (beta amyloid protein precursor-like)
- CaMKII (Calcium/calmodulin-dependent protein kinase II)
- Nlg2 (Neuroligin 2)
- anchor (anchor)
- fwe (flower)
- spir (spire)
- Oamb (Octopamine receptor in mushroom bodies)
- spen (split ends)
- Lrp4 (LDL receptor related protein 4)
- Synj (Synaptojanin)
- Plc21C (Phospholipase C at 21C)
- mei-P26 (meiotic P26)
- Tace (tace)
- Cadps (Calcium-dependent secretion activator)
- Snap25 (Synaptosomal-associated protein 25kDa)
- Octalpha2R (alpha2-adrenergic-like octopamine receptor)
- Ten-a (Tenascin accessory)
- Syn (Synapsin)
- Schip1 (Schwannomin interacting protein 1)
- Ace (Acetylcholine esterase)
- Tob (Transducer of ERBB2)
- nSyb (neuronal Synaptobrevin)
- brp (bruchpilot)
- bchs (blue cheese)
- Aplip1 (APPL-interacting protein 1)
- syd (sunday driver)
- Bruce (BIR repeat containing ubiquitin-conjugating enzyme)
- csw (corkscrew)
- Kap3 (Kinesin associated protein 3)
- tutl (turtle)
- rdgB (retinal degeneration B)
- Tusp (tusp)
- miple1 (midkine and pleiotrophin 1)
- Khc-73 (Kinesin heavy chain 73)
- cpx (complexin)
- Pi4KIIIalpha (Phosphatidylinositol 4-kinase III alpha)
- Sema1a (Semaphorin 1a)
- Hcs (Holocarboxylase synthetase)
- shot (short stop)
- Actbeta (Activin-beta)
- Galphao (G protein alpha subunit o)
- DopEcR (Dopamine/Ecdysteroid receptor)
- slgA (sluggish A)
- Nlg3 (Neuroligin 3)
- futsch (futsch)
- pan (pangolin)
- qvr (quiver)
- jeb (jelly belly)
- Klp68D (Kinesin-like protein at 68D)
- 5-HT2B (5-hydroxytryptamine (serotonin) receptor 2B)
- rut (rutabaga)
- Nep3 (Neprilysin 3)
- Rbp (RIM-binding protein)
- pum (pumilio)
- Pka-C1 (Protein kinase, cAMP-dependent, catalytic subunit 1)
- sky (skywalker)
- Dscam2 (Down syndrome cell adhesion molecule 2)
- Pde6 (Phosphodiesterase 6)
- alphaSnap (alpha Soluble NSF attachment protein)
- Asx (Additional sex combs)
- nwk (nervous wreck)
- hiw (highwire)
- stmA (stambha A)
- Rop (Ras opposite)
- Rbcn-3A (Rabconnectin-3A)
- EndoA (Endophilin A)
- Afti (Aftiphilin)
- 2mit (2mit)
- Lrrk (Leucine-rich repeat kinase)

Gene list: axonal transport of mitochondrion (GO:0019896)
